GO term: dihydrofolate metabolic process
Species: Dictyostelium discoideum
Database: Gene Ontology annotations
Description: The chemical reactions and pathways involving dihydrofolate, the dihydroxylated derivative of folate.
Identifier: GO:0046452
Synonyms: dihydrofolate metabolism
Parent terms: is a folic acid-containing compound metabolic process; is a dicarboxylic acid metabolic process
Aspect: biological process
Evidence codes: IBA biological aspect of ancestor

Genes annotated directly (1):
- DDB_G0286755 (dihydrofolate reductase): involved in, IBA
